microRNA set: GO0000288 nuclear transcribed mrna catabolic process deadenylation dependent decay
Species: Mus musculus
Database: miEAA, miRWalk GO mature

microRNAs (6):
- mmu-miR-758-3p
- mmu-miR-29a-3p
- mmu-miR-9-5p
- mmu-miR-30e-5p
- mmu-miR-17-5p
- mmu-miR-301b-3p
